Transcription factor: Ncor1 (nuclear receptor co-repressor 1) (part 1 of 4)
Species: Mus musculus
Database: TFLink, small- and large-scale evidence

Targets (13645):
1110004F10Rik, 1500011B03Rik, 1600014C23Rik, 1700010I14Rik, 1700020L13Rik, 1700034E13Rik, 1700056E22Rik, 1700064H15Rik, 1700069L16Rik, 1700102P08Rik, 1700113H08Rik, 1810010H24Rik, 1810024B03Rik, 1810049J17Rik, 1810062G17Rik, 2010109A12Rik, 2010315B03Rik, 2200002D01Rik, 2210016L21Rik, 2210418O10Rik, 2310009B15Rik, 2310022A10Rik, 2310033P09Rik, 2310034G01Rik, 2310057M21Rik,
2310061I04Rik, 2410002F23Rik, 2510039O18Rik, 2610008E11Rik, 2610021A01Rik, 2700049A03Rik, 2810021J22Rik, 2810408A11Rik, 3110001I22Rik, 3110070M22Rik, 3110082J24Rik, 3300002I08Rik, 4833439L19Rik, 4921504E06Rik, 4930404H24Rik, 4930408O17Rik, 4930438A08Rik, 4930444P10Rik, 4930447C04Rik, 4930455H04Rik, 4930503L19Rik, 4930513O06Rik, 4930519P11Rik, 4930522L14Rik, 4930523C07Rik,
4930524J08Rik, 4930535I16Rik, 4930544D05Rik, 4930558K02Rik, 4930564D02Rik, 4931422A03Rik, 4933406P04Rik, 4933408J17Rik, 4933424G06Rik, 4933427D14Rik, 4933428G20Rik, 4933430I17Rik, 5730522E02Rik, 6030452D12Rik, 6330409D20Rik, 6430548M08Rik, 6430550D23Rik, 6820408C15Rik, 9130213A22Rik, 9130230L23Rik, 9430015G10Rik, 9430069I07Rik, 9530068E07Rik, 9930022D16Rik, A130051J06Rik,
A130057D12Rik, A1bg, A1cf, A230052G05Rik, A330017A19Rik, A430033K04Rik, A4gnt, A530016L24Rik, A530084C06Rik, A630001G21Rik, A630076J17Rik, A730015C16Rik, A730049H05Rik, A730061H03Rik, A730071L15Rik, A830005F24Rik, A930002H24Rik, A930004D18Rik, A930033H14Rik, AA474408, AA986860, Aaas, Aacs, Aadac, Aadat,
Aagab, Aak1, Aamdc, Aamp, Aanat, Aar2, Aars1, Aars2, Aarsd1, Aasdh, Aasdhppt, Aass, Aatf, Aatk, AB124611, Abat, Abca1, Abca16, Abca17, Abca2, Abca3, Abca4, Abca5, Abca6, Abca7,
Abca8a, Abca8b, Abcb10, Abcb11, Abcb1a, Abcb1b, Abcb4, Abcb6, Abcb7, Abcb8, Abcb9, Abcc1, Abcc10, Abcc12, Abcc2, Abcc3, Abcc4, Abcc5, Abcc6, Abcc8, Abcd1, Abcd2, Abcd3, Abcd4, Abce1,
Abcf1, Abcf2, Abcf3, Abcg1, Abcg2, Abcg3, Abcg4, Abcg5, Abcg8, Abhd10, Abhd11, Abhd12, Abhd13, Abhd14a, Abhd14b, Abhd15, Abhd16a, Abhd17a, Abhd17b, Abhd17c, Abhd18, Abhd2, Abhd3, Abhd4, Abhd5,
Abhd6, Abhd8, Abi1, Abi2, Abi3, Abitram, Abl1, Abl2, Ablim1, Ablim2, Abr, Abracl, Abraxas1, Abraxas2, Abt1, Abtb1, Abtb2, Abtb3, Acaa1a, Acaa1b, Acaa2, Acaca, Acacb, Acad10, Acad11,
Acad12, Acad8, Acad9, Acadl, Acadm, Acads, Acadsb, Acadvl, Acap1, Acap2, Acap3, Acat1, Acat2, Acat3, Acbd3, Acbd4, Acbd5, Acbd6, Accs, Ace, Ace2, Acer2, Acer3, Ache, Acin1,
Ackr1, Ackr2, Ackr4, Ackr5, Acly, Acmsd, Acnat1, Acnat2, Aco1, Aco2, Acod1, Acot1, Acot10, Acot11, Acot12, Acot13, Acot2, Acot4, Acot5, Acot6, Acot7, Acot8, Acot9, Acox1, Acox2,
Acox3, Acoxl, Acp1, Acp2, Acp3, Acp5, Acp6, Acsf2, Acsf3, Acsl1, Acsl3, Acsl4, Acsl5, Acsl6, Acsm1, Acsm2, Acsm3, Acsm5, Acss1, Acss2, Acss3, Actb, Actg1, Actg2, Actl6a,
Actn1, Actn2, Actn3, Actn4, Actr10, Actr1b, Actr2, Actr3, Actr3b, Actr5, Actr6, Actr8, Acvr1, Acvr1b, Acvr1c, Acvr2a, Acvr2b, Acvrl1, Acy1, Acy3, Acyp1, Adad1, Adam10, Adam11, Adam12,
Adam15, Adam17, Adam18, Adam19, Adam22, Adam23, Adam3, Adam32, Adam33, Adam5, Adam8, Adam9, Adamts1, Adamts10, Adamts12, Adamts14, Adamts17, Adamts2, Adamts3, Adamts4, Adamts5, Adamts6, Adamts8, Adamts9, Adamtsl2,
Adamtsl3, Adamtsl4, Adamtsl5, Adap1, Adap2, Adar, Adarb1, Adat2, Adat3, Adck1, Adck2, Adck5, Adcy10, Adcy3, Adcy6, Adcy7, Adcy8, Adcy9, Adcyap1r1, Add1, Add3, Adgb, Adgra1, Adgra2, Adgra3,
Adgrb2, Adgrb3, Adgre1, Adgre4, Adgre5, Adgrf5, Adgrg1, Adgrg2, Adgrg3, Adgrg5, Adgrg6, Adgrl1, Adgrl2, Adgrl3, Adgrl4, Adgrv1, Adh1, Adh4, Adh5, Adh7, Adhfe1, Adi1, Adipor1, Adipor2, Adk,
Adm, Adnp, Adnp2, Ado, Adora1, Adora2b, Adpgk, Adprh, Adprhl1, Adprm, Adprs, Adra1a, Adra1b, Adra1d, Adrb2, Adrm1, Adsl, Adss1, Adss2, Adtrp, Aebp1, Aebp2, Aen, Afap1, Afap1l1,
Afap1l2, Afdn, Aff1, Aff4, Afg1l, Afg2a, Afg3l1, Afg3l2, Afm, Afp, Aftph, Agap1, Agap2, Agap3, Agbl3, Agbl4, Agbl5, Ager, Agfg1, Agfg2, Aggf1, Agk, Agl, Agmat, Agmo,
Ago1, Ago2, Ago3, Ago4, Agpat1, Agpat2, Agpat3, Agpat4, Agpat5, Agps, Agrn, Agrp, Agt, Agtpbp1, Agtrap, Agxt, Agxt2, Ahctf1, Ahcy, Ahcyl1, Ahcyl2, Ahdc1, Ahi1, Ahnak, Ahrr,
Ahsa1, Ahsa2, Ahsg, AI182371, AI854703, AI987944, Aicda, Aida, Aif1l, Aifm1, Aifm2, Aifm3, Aig1, Aim2, Aimp1, Aimp2, Aip, Ajuba, Ak1, Ak2, Ak3, Ak4, Ak5, Ak6, Ak7,
Ak8, Akain1, Akap1, Akap10, Akap11, Akap13, Akap17b, Akap6, Akap7, Akap8, Akap8l, Akap9, Akip1, Akirin1, Akirin2, Akna, Aknad1, Akr1a1, Akr1b1, Akr1b10, Akr1b7, Akr1c12, Akr1c13, Akr1c14, Akr1c18,
Akr1c19, Akr1c20, Akr1d1, Akr1e1, Akr7a5, Akt1, Akt1s1, Akt2, Akt3, Aktip, Alad, Alas1, Alas2, Alb, Albfm1, Alcam, Aldh16a1, Aldh18a1, Aldh1a1, Aldh1a2, Aldh1a3, Aldh1a7, Aldh1l1, Aldh1l2, Aldh2,
Aldh3a1, Aldh3a2, Aldh3b1, Aldh3b2, Aldh4a1, Aldh5a1, Aldh6a1, Aldh7a1, Aldh8a1, Aldh9a1, Aldoa, Aldob, Aldoc, Alg1, Alg11, Alg12, Alg13, Alg14, Alg2, Alg3, Alg5, Alg6, Alg8, Alg9, Alk,
Alkal1, Alkbh1, Alkbh2, Alkbh3, Alkbh4, Alkbh5, Alkbh6, Alkbh7, Alkbh8, Alms1, Alox12b, Aloxe3, Alpk1, Alpk2, Alpl, Als2, Als2cl, Alyref, Alyref2, Amacr, Ambp, Ambra1, Amd1, Amdhd1, Amdhd2,
Amer1, Amer2, Amfr, Amhr2, Amigo1, Amigo2, Amigo3, Ammecr1, Ammecr1l, Amn, Amn1, Amot, Amotl1, Amotl2, Ampd1, Ampd2, Ampd3, Amt, Amy1, Amz1, Amz2, Anapc1, Anapc10, Anapc11, Anapc13,
Anapc15, Anapc16, Anapc2, Anapc4, Anapc5, Anapc7, Ang, Ang2, Angel1, Angel2, Angpt1, Angpt2, Angptl1, Angptl2, Angptl3, Angptl4, Angptl6, Angptl8, Ank, Ank1, Ank2, Ank3, Ankef1, Ankfn1, Ankfy1,
Ankhd1, Ankib1, Ankle1, Ankle2, Ankmy1, Ankmy2, Ankra2, Ankrd10, Ankrd12, Ankrd13a, Ankrd13b, Ankrd13c, Ankrd13d, Ankrd16, Ankrd17, Ankrd2, Ankrd22, Ankrd23, Ankrd24, Ankrd26, Ankrd27, Ankrd28, Ankrd33b, Ankrd34b, Ankrd35,
Ankrd37, Ankrd39, Ankrd40, Ankrd40cl, Ankrd42, Ankrd44, Ankrd46, Ankrd50, Ankrd52, Ankrd54, Ankrd55, Ankrd6, Ankrd9, Anks1, Anks1b, Anks3, Anks4b, Ankub1, Ankzf1, Anln, Ano1, Ano10, Ano2, Ano6, Ano7,
Ano8, Anp32a, Anp32b, Anp32e, Anpep, Antkmt, Antxr2, Anxa1, Anxa11, Anxa2, Anxa2r2, Anxa3, Anxa4, Anxa5, Anxa6, Anxa7, Aoah, Aox1, Aox3, Ap1ar, Ap1b1, Ap1g1, Ap1g2, Ap1m1, Ap1s1,
Ap1s2, Ap2a1, Ap2a2, Ap2b1, Ap2m1, Ap2s1, Ap3b1, Ap3d1, Ap3m1, Ap3m2, Ap3s1, Ap3s2, Ap4b1, Ap4e1, Ap4m1, Ap4s1, Ap5b1, Ap5m1, Ap5s1, Ap5z1, Apaf1, Apba1, Apba2, Apba3, Apbb1,
Apbb1ip, Apbb2, Apbb3, Apc, Apc2, Apcdd1, Apcs, Apeh, Apex1, Apex2, Aph1a, Aph1b, Aph1c, Api5, Apip, Aplf, Aplp1, Aplp2, Apmap, Apoa1, Apoa2, Apoa4, Apoa5, Apob, Apobec1,
Apobec3, Apobr, Apoc1, Apoc2, Apoc3, Apoc4, Apod, Apoe, Apoh, Apol7a, Apol8, Apol9a, Apol9b, Apold1, Apon, Apoo, Apool, App, Appbp2, Appl1, Appl2, Aptx, Aqp1, Aqp11, Aqp4,
Aqp8, Aqp9, Aqr, Araf, Arap1, Arap2, Arap3, Arb2a, Arc, Arcn1, Areg, Arel1, Arf1, Arf2, Arf3, Arf4, Arf5, Arf6, Arfgap1, Arfgap2, Arfgap3, Arfgef1, Arfgef2, Arfip1, Arfip2,
Arfrp1, Arg1, Arg2, Arglu1, Arhgap1, Arhgap10, Arhgap11a, Arhgap12, Arhgap17, Arhgap18, Arhgap19, Arhgap20, Arhgap21, Arhgap22, Arhgap23, Arhgap24, Arhgap25, Arhgap26, Arhgap27, Arhgap28, Arhgap29, Arhgap30, Arhgap31, Arhgap32, Arhgap33,
Arhgap35, Arhgap39, Arhgap4, Arhgap40, Arhgap42, Arhgap44, Arhgap45, Arhgap6, Arhgap9, Arhgdia, Arhgdib, Arhgdig, Arhgef1, Arhgef10, Arhgef10l, Arhgef11, Arhgef12, Arhgef15, Arhgef16, Arhgef17, Arhgef18, Arhgef19, Arhgef2, Arhgef25, Arhgef26,
Arhgef28, Arhgef37, Arhgef39, Arhgef4, Arhgef40, Arhgef5, Arhgef7, Arhgef9, Arid1a, Arid1b, Arid2, Arid3a, Arid3b, Arid4a, Arid4b, Arid5a, Arid5b, Arih1, Arih2, Ark2c, Ark2n, Arl1, Arl10, Arl11, Arl13b,
Arl14ep, Arl15, Arl16, Arl2, Arl2bp, Arl3, Arl4a, Arl4c, Arl5a, Arl5b, Arl5c, Arl6, Arl6ip1, Arl6ip4, Arl6ip5, Arl6ip6, Arl8a, Arl8b, Armc1, Armc10, Armc2, Armc5, Armc6, Armc7, Armc8,
Armc9, Armcx4, Armcx5, Armh1, Armh3, Arnt, Arnt2, Arpc1a, Arpc1b, Arpc2, Arpc3, Arpc4, Arpc5, Arpc5l, Arpin, Arpp19, Arpp21, Arrb1, Arrb2, Arrdc1, Arrdc2, Arrdc3, Arrdc4, Arsa, Arsb,
Arsg, Arsi, Arsk, Art1, Art3, Art4, Art5, Artn, Arv1, Arvcf, As3mt, Asah1, Asap1, Asap2, Asap3, Asb1, Asb13, Asb15, Asb2, Asb3, Asb4, Asb6, Asb7, Asb8, Ascc1,
Ascc2, Ascc3, Ascl4, Asf1a, Asf1b, Asgr1, Asgr2, Ash1l, Ash2l, Asic1, Asic2, Asic3, Asic5, Asl, Asns, Asnsd1, Aspa, Aspdh, Aspg, Asph, Asphd1, Asphd2, Aspm, Aspscr1, Asrgl1,
Ass1, Aste1, Astn1, Asxl1, Asxl2, Asxl3, Atad1, Atad2, Atad2b, Atad3a, Atad5, Atat1, Ate1, Atf1, Atf2, Atf3, Atf4, Atf5, Atf6, Atf6b, Atf7, Atf7ip, Atg10, Atg101, Atg12,
Atg13, Atg14, Atg16l1, Atg16l2, Atg2a, Atg2b, Atg3, Atg4b, Atg4c, Atg4d, Atg5, Atg7, Atg9a, Atg9b, Atic, Atl1, Atl2, Atl3, Atm, Atmin, Atn1, Atoh8, Atosa, Atosb, Atox1,
Atp10a, Atp10b, Atp10d, Atp11a, Atp11b, Atp11c, Atp12a, Atp13a1, Atp13a2, Atp13a3, Atp1a1, Atp1a2, Atp1a3, Atp1b1, Atp1b2, Atp1b3, Atp23, Atp2a2, Atp2a3, Atp2b1, Atp2b4, Atp2c1, Atp2c2, Atp5f1a, Atp5f1b,
Atp5f1c, Atp5f1d, Atp5f1e, Atp5if1, Atp5mc1, Atp5mc2, Atp5mc3, Atp5me, Atp5mf, Atp5mg, Atp5mj, Atp5mk, Atp5pb, Atp5pd, Atp5pf, Atp5po, Atp6ap1, Atp6ap2, Atp6v0a1, Atp6v0a2, Atp6v0a4, Atp6v0b, Atp6v0c, Atp6v0d1, Atp6v0e,
Atp6v1a, Atp6v1b2, Atp6v1c1, Atp6v1d, Atp6v1e1, Atp6v1f, Atp6v1g1, Atp6v1g2, Atp6v1h, Atp7a, Atp7b, Atp8a1, Atp8a2, Atp8b1, Atp8b2, Atp8b3, Atp8b4, Atp8b5, Atp9a, Atp9b, Atpaf1, Atpaf2, Atpsckmt, Atr, Atraid,
Atrip, Atrn, Atrnl1, Atrx, Atxn1, Atxn10, Atxn1l, Atxn2, Atxn2l, Atxn3, Atxn7l1, Atxn7l2, Atxn7l3, Atxn7l3b, AU040320, AU041133, Auh, Aunip, Aup1, Aurka, Aurkaip1, Aurkb, Auts2, Aven, Avil,
Avl9, Avpi1, Avpr1a, Avpr1b, AW146154, AW554918, Axdnd1, Axin1, Axin2, Axl, AY074887, Azgp1, Azi2, Azin1, Azin2, B230217C12Rik, B230307C23Rik, B2m, B3galnt1, B3galnt2, B3galt1, B3galt6, B3galt9, B3gat1, B3gat3,
B3glct, B3gnt2, B3gnt8, B3gnt9, B4galnt1, B4galnt2, B4galnt3, B4galnt4, B4galt1, B4galt2, B4galt3, B4galt4, B4galt5, B4galt6, B4galt7, B4gat1, B930094E09Rik, B9d1, B9d2, Baalc, Baat, Babam1, Babam2, Bacc1, Bace1,
Bace2, Bach1, Bach2, Bad, Bag1, Bag2, Bag3, Bag4, Bag5, Bag6, Bahcc1, Bahd1, Baiap2, Baiap2l1, Baiap2l2, Baiap3, Bak1, Bambi, Banf1, Bank1, Banp, Bap1, Bard1, Barhl1, Barx2,
Basp1, Batf2, Batf3, Bax, Baz1a, Baz1b, Baz2a, Baz2b, Bbc3, Bbip1, Bbof1, Bbox1, Bbs1, Bbs10, Bbs12, Bbs4, Bbs5, Bbs9, Bbx, BC016579, BC024978, BC025920, BC029722, BC034090, BC035044,
BC049762, BC106179, Bcam, Bcan, Bcap29, Bcap31, Bcar1, Bcar3, Bcas2, Bcas3, Bcat1, Bcat2, Bccip, Bcdin3d, Bche, Bckdha, Bckdhb, Bcl10, Bcl11a, Bcl2, Bcl2a1d, Bcl2l1, Bcl2l11, Bcl2l12, Bcl2l13,
Bcl2l14, Bcl2l2, Bcl3, Bcl6, Bcl6b, Bcl7a, Bcl7b, Bcl7c, Bcl9, Bcl9l, Bclaf1, Bclaf3, Bco1, Bco2, Bcor, Bcorl1, Bcr, Bcs1l, Bdh1, Bdh2, Bdkrb1, Bdkrb2, Bdnf, Bdp1, Bean1,
Becn1, Begain, Bend3, Bend4, Bend6, Bend7, Best1, Best2, Bet1, Bet1l, Bfar, Bfsp2, Bgn, Bhlhb9, Bhlhe22, Bhlhe40, Bhlhe41, Bhmt, Bhmt2, Bicc1, Bicd2, Bicdl1, Bid, Bik, Bin1,
Bin2, Bin3, Birc2, Birc3, Birc5, Birc6, Bivm, Blcap, Blm, Blmh, Blnk, Bloc1s1, Bloc1s2, Bloc1s3, Bloc1s4, Bloc1s5, Bloc1s6, Bltp1, Bltp3a, Bltp3b, Blvra, Blvrb, Blzf1, Bmal1, Bmal2,
Bmf, Bmi1, Bmp1, Bmp10, Bmp2k, Bmp6, Bmp7, Bmp8a, Bmper, Bmpr1a, Bmpr2, Bms1, Bmyc, Bnc1, Bnc2, Bnip1, Bnip2, Bnip3, Bnip3l, Bod1, Bod1l, Bok, Bola1, Bola2, Bola3,
Boll, Bop1, Bora, Borcs5, Borcs6, Borcs7, Borcs8, Bpgm, Bphl, Bpifc, Bpnt1, Bpnt2, Bptf, Braf, Brap, Brat1, Brca1, Brca2, Brcc3, Brd1, Brd10, Brd2, Brd3, Brd4, Brd7,
Brd8, Brd9, Brdt, Brf1, Brf2, Bri3, Bri3bp, Brinp1, Brip1, Brix1, Brk1, Brme1, Brms1, Brms1l, Brox, Brpf1, Brpf3, Brsk1, Brwd1, Brwd3, Bscl2, Bsdc1, Bsg, Bsn, Bspry,
Bst2, Btaf1, Btbd1, Btbd10, Btbd16, Btbd19, Btbd2, Btbd3, Btbd6, Btbd7, Btbd8, Btbd9, Btc, Btf3, Btf3l4, Btg1, Btg2, Btg3, Btnl10, Btnl9, Btrc, Bub1, Bub1b, Bub3, Bud13,
Bud23, Bud31, Bysl, Bzw1, Bzw2, C130050O18Rik, C1d, C1galt1, C1galt1c1, C1qa, C1qb, C1qbp, C1qc, C1ql2, C1ql4, C1qtnf1, C1qtnf12, C1qtnf4, C1qtnf5, C1qtnf6, C1ra, C1rl, C1s1, C2, C2cd2,
C2cd2l, C2cd3, C2cd5, C3, C3ar1, C4b, C4bp, C5ar1, C5ar2, C6, C730034F03Rik, C8a, C8b, C8g, C9, Ca1, Ca11, Ca12, Ca13, Ca14, Ca2, Ca3, Ca5a, Ca5b, Ca6,
Ca7, Ca8, Caap1, Cab39, Cab39l, Cabcoco1, Cabin1, Cables2, Cabp1, Cabp2, Cabyr, Cacfd1, Cacna1a, Cacna1b, Cacna1c, Cacna1h, Cacna1s, Cacna2d1, Cacna2d3, Cacna2d4, Cacnb1, Cacnb2, Cacnb3, Cacnb4, Cacng2,
Cacng7, Cacng8, Cactin, Cacul1, Cacybp, Cad, Cadm1, Cadm3, Cadm4, Cadps, Cadps2, Cage1, Calb1, Calb2, Calcoco1, Calcr, Calcrl, Cald1, Calhm2, Calhm6, Calm1, Calm2, Calm3, Calml3, Calml4,
Caln1, Calr, Calr3, Calu, Camk1, Camk1d, Camk2b, Camk2d, Camk2g, Camk2n1, Camk2n2, Camkk1, Camkk2, Camkmt, Caml, Camp, Camsap1, Camsap2, Camta1, Camta2, Cand1, Cand2, Cant1, Canx, Cap1,
Capn1, Capn10, Capn15, Capn2, Capn3, Capn5, Capn7, Capn8, Capns1, Caprin1, Caprin2, Capsl, Capza1, Capza2, Capzb, Card10, Card14, Card19, Card6, Card9, Carf, Carhsp1, Carinh, Carm1, Carmil1,
Carmil3, Carnmt1, Cars1, Cars2, Casc3, Casd1, Cask, Caskin2, Casp1, Casp12, Casp16, Casp2, Casp3, Casp4, Casp6, Casp7, Casp8, Casp8ap2, Casp9, Casq1, Casq2, Cass4, Cast, Castor1, Castor2,
Casz1, Cat, Catip, Catsper1, Catsper2, Catsperd, Catspere2, Catsperg1, Catsperz, Cav1, Cav2, Cavin1, Cavin2, Cbarp, Cbfa2t2, Cbfa2t3, Cbfb, Cbl, Cblb, Cblc, Cbll1, Cbln1, Cbln3, Cbr1, Cbr3,
Cbr4, Cbs, Cbx1, Cbx2, Cbx4, Cbx5, Cbx6, Cbx7, Cbx8, Cby1, Cc2d1a, Cc2d1b, Cc2d2a, Ccar1, Ccar2, Ccbe1, Ccdc102a, Ccdc106, Ccdc107, Ccdc112, Ccdc116, Ccdc117, Ccdc12, Ccdc121rt3, Ccdc122,
Ccdc124, Ccdc125, Ccdc126, Ccdc127, Ccdc134, Ccdc136, Ccdc137, Ccdc138, Ccdc14, Ccdc141, Ccdc146, Ccdc148, Ccdc15, Ccdc150, Ccdc157, Ccdc158, Ccdc159, Ccdc162, Ccdc163, Ccdc167, Ccdc169, Ccdc17, Ccdc170, Ccdc171, Ccdc174,
Ccdc177, Ccdc18, Ccdc180, Ccdc181, Ccdc184, Ccdc186, Ccdc191, Ccdc192, Ccdc22, Ccdc24, Ccdc25, Ccdc28a, Ccdc28b, Ccdc3, Ccdc30, Ccdc32, Ccdc34, Ccdc38, Ccdc40, Ccdc43, Ccdc47, Ccdc50, Ccdc51, Ccdc57, Ccdc59,
Ccdc6, Ccdc61, Ccdc62, Ccdc63, Ccdc66, Ccdc68, Ccdc69, Ccdc71, Ccdc73, Ccdc74a, Ccdc77, Ccdc80, Ccdc81, Ccdc82, Ccdc83, Ccdc85b, Ccdc85c, Ccdc86, Ccdc87, Ccdc88a, Ccdc88b, Ccdc88c, Ccdc89, Ccdc9, Ccdc90b,
Ccdc91, Ccdc92, Ccdc93, Ccdc97, Ccdc9b, Ccer1, Cchcr1, Ccl12, Ccl2, Ccl20, Ccl24, Ccl25, Ccl27a, Ccl3, Ccl4, Ccl5, Ccl6, Ccl7, Ccl9, Ccm2, Ccm2l, Ccn1, Ccn2, Ccn3, Ccn4,
Ccna1, Ccna2, Ccnb1, Ccnb2, Ccnc, Ccnd1, Ccnd2, Ccnd3, Ccndbp1, Ccne1, Ccne2, Ccnf, Ccng1, Ccng2, Ccnh, Ccni, Ccnj, Ccnk, Ccnl1, Ccnl2, Ccno, Ccnq, Ccnt1, Ccnt2, Ccny,
Ccnyl1, Ccp110, Ccpg1, Ccr1, Ccr10, Ccr1l1, Ccr5, Ccr6, Ccr9, Ccrl2, Ccs, Ccsap, Ccser2, Cct2, Cct3, Cct4, Cct5, Cct6b, Cct7, Cct8, Ccz1, Cd14, Cd151, Cd160, Cd164,
Cd180, Cd1d1, Cd1d2, Cd200, Cd200l1, Cd200r3, Cd200r4, Cd209f, Cd22, Cd244a, Cd248, Cd24a, Cd274, Cd276, Cd28, Cd2ap, Cd2bp2, Cd300a, Cd300e, Cd300lb, Cd300ld, Cd300ld3, Cd300lf, Cd302, Cd320,
Cd33, Cd36, Cd37, Cd38, Cd40, Cd44, Cd46, Cd47, Cd48, Cd5, Cd52, Cd53, Cd55, Cd59a, Cd59b, Cd63, Cd68, Cd69, Cd74, Cd81, Cd82, Cd83, Cd84, Cd86, Cd9,
Cd93, Cd99l2, Cda, Cdadc1, Cdan1, Cdc123, Cdc14a, Cdc14b, Cdc16, Cdc20, Cdc20b, Cdc23, Cdc25a, Cdc25b, Cdc25c, Cdc26, Cdc27, Cdc34, Cdc37l1, Cdc40, Cdc42, Cdc42bpa, Cdc42bpb, Cdc42bpg, Cdc42ep1,
Cdc42ep2, Cdc42ep3, Cdc42ep4, Cdc42ep5, Cdc42se1, Cdc42se2, Cdc45, Cdc50a, Cdc5l, Cdc6, Cdc7, Cdc73, Cdca2, Cdca3, Cdca4, Cdca5, Cdca7, Cdca7l, Cdcp1, Cdcp2, Cdh1, Cdh10, Cdh11, Cdh18, Cdh2,
Cdh23, Cdh24, Cdh26, Cdh4, Cdh5, Cdh8, Cdhr2, Cdhr4, Cdhr5, Cdin1, Cdip1, Cdipt, Cdiptos, Cdk1, Cdk10, Cdk11b, Cdk12, Cdk13, Cdk14, Cdk15, Cdk16, Cdk17, Cdk18, Cdk19, Cdk2,
Cdk20, Cdk2ap1, Cdk2ap2, Cdk4, Cdk5, Cdk5r1, Cdk5rap1, Cdk5rap2, Cdk5rap3, Cdk6, Cdk7, Cdk8, Cdk9, Cdkal1, Cdkl1, Cdkl2, Cdkl3, Cdkl4, Cdkl5, Cdkn1a, Cdkn1b, Cdkn1c, Cdkn2a, Cdkn2aip, Cdkn2b,
Cdkn2c, Cdkn2d, Cdkn3, Cdnf, Cdo1, Cdon, Cdpf1, Cdr2, Cds1, Cds2, Cdt1, Cdv3, Cdyl, Cdyl2, Ceacam1, Ceacam13, Ceacam15, Ceacam20, Cebpa, Cebpb, Cebpd, Cebpe, Cebpg, Cebpz, Cebpzos,
Cecr2, Cel, Cela2a, Celf1, Celf2, Celf3, Celf4, Celf5, Celf6, Celsr2, Celsr3, Cemip, Cemip2, Cenatac, Cend1, Cenpa, Cenpb, Cenpc1, Cenpe, Cenpf, Cenph, Cenpi, Cenpk, Cenpl, Cenpn,
Cenpo, Cenpp, Cenps, Cenpu, Cenpv, Cenpw, Cenpx, Cep104, Cep112, Cep120, Cep126, Cep128, Cep131, Cep135, Cep152, Cep162, Cep164, Cep170, Cep170b, Cep19, Cep192, Cep20, Cep250, Cep290, Cep295,
Cep350, Cep41, Cep44, Cep55, Cep57, Cep57l1, Cep63, Cep68, Cep70, Cep72, Cep76, Cep78, Cep83, Cep85, Cep85l, Cep89, Cep95, Cep97, Cept1, Cer1, Cerkl, Cers1, Cers2, Cers4, Cers5,
Cers6, Cert1, Ces1b, Ces1c, Ces1d, Ces1e, Ces1f, Ces1g, Ces1h, Ces2a, Ces2c, Ces2e, Ces2g, Ces2h, Ces3a, Ces3b, Ces4a, Cetn2, Cetn3, Cetn4, Cfap100, Cfap119, Cfap126, Cfap184, Cfap20,
Cfap20dc, Cfap210, Cfap298, Cfap299, Cfap300, Cfap36, Cfap410, Cfap45, Cfap46, Cfap52, Cfap53, Cfap54, Cfap57, Cfap61, Cfap74, Cfap77, Cfap97, Cfap97d1, Cfb, Cfh, Cfhr1, Cfhr2, Cfhr4, Cfi, Cfl1,
Cfl2, Cflar, Cfp, Cftr, Cgas, Cggbp1, Cgn, Cgnl1, Cgref1, Cgrrf1, Ch25h, Chac1, Chac2, Chad, Chadl, Chaf1a, Chaf1b, Champ1, Chchd1, Chchd10, Chchd2, Chchd2l2, Chchd3, Chchd4, Chchd5,
Chchd7, Chd1, Chd1l, Chd2, Chd3, Chd4, Chd6, Chd7, Chd8, Chd9, Chdh, Chek1, Chek2, Cherp, Chfr, Chi3l1, Chic2, Chid1, Chit1, Chka, Chkb, Chm, Chmp1a, Chmp2a, Chmp2b,
Chmp3, Chmp4b, Chmp4c, Chmp5, Chmp6, Chmp7, Chn1, Chn2, Chodl, Chordc1, Chp1, Chpf, Chpf2, Chpt1, Chrac1, Chrd, Chrdl2, Chrm3, Chrna2, Chrna4, Chrna7, Chst10, Chst11, Chst12, Chst13,
Chst14, Chst15, Chst2, Chst8, Chst9, Chsy1, Chsy3, Chtf18, Chtf8, Chtop, Chuk, Churc1, Ciao1, Ciao2a, Ciao2b, Ciao3, Ciapin1, Ciart, Cib1, Cib2, Cib4, Cibar1, Cic, Cideb, Cidec,
Ciita, Cilk1, Cilp2, Cimap3, Cimip3, Cimip5, Cinp, Cip2a, Cipc, Cirbp, Cirsr, Cisd1, Cisd2, Cisd3, Cish, Cit, Cited1, Cited2, Cited4, Ciz1, Ckap2, Ckap2l, Ckap4, Ckap5, Cklf,
Cks1b, Cks2, Clasp1, Clasp2, Clasrp, Clba1, Clca3a1, Clcc1, Clcf1, Clcn2, Clcn3, Clcn4, Clcn5, Clcn6, Clcn7, Cldn1, Cldn12, Cldn14, Cldn15, Cldn19, Cldn2, Cldn23, Cldn3, Cldn34c1, Cldn5,
Cldn7, Cldnd1, Clec12a, Clec14a, Clec16a, Clec18a, Clec1a, Clec1b, Clec2d, Clec2h, Clec3b, Clec4a1, Clec4a2, Clec4a3, Clec4a4, Clec4e, Clec4g, Clec4n, Clec5a, Clec7a, Clgn, Clhc1, Clic1, Clic4, Clic5,
Clint1, Clip1, Clip2, Clip4, Clk1, Clk2, Clk3, Clk4, Clmp, Cln3, Cln5, Cln6, Cln8, Clns1a, Clock, Clp1, Clpb, Clpp, Clptm1, Clptm1l, Clpx, Clspn, Clstn1, Clstn2, Clstn3,
Clta, Cltb, Cltc, Clu, Cluh, Clxn, Clybl, Cmah, Cmas, Cmbl, Cmc1, Cmc2, Cmc4, Cmip, Cmklr1, Cmpk1, Cmpk2, Cmss1, Cmtm1, Cmtm3, Cmtm4, Cmtm6, Cmtm7, Cmtm8, Cmtr1,
Cmtr2, Cmya5, Cnbd2, Cnbp, Cndp1, Cndp2, Cnep1r1, Cnga1, Cnih1, Cnih2, Cnih3, Cnih4, Cnksr1, Cnksr3, Cnmd, Cnn2, Cnn3, Cnnm1, Cnnm2, Cnnm3, Cnnm4, Cnot1, Cnot10, Cnot11, Cnot12,
Cnot2, Cnot3, Cnot4, Cnot6, Cnot6l, Cnot7, Cnot8, Cnp, Cnppd1, Cnpy2, Cnpy3, Cnpy4, Cnr1, Cnr2, Cnrip1, Cnst, Cntd1, Cntf, Cntln, Cntn2, Cntn5, Cntnap1, Cntnap2, Cntnap4, Cntnap5a,
Cntnap5b, Cntnap5c, Cntrl, Cntrob, Coa3, Coa4, Coa5, Coa6, Coa7, Coa8, Coasy, Cobl, Cobll1, Coch, Cog1, Cog2, Cog3, Cog4, Cog5, Cog6, Cog7, Cog8, Coil, Col12a1, Col15a1,
Col16a1, Col18a1, Col19a1, Col1a2, Col22a1, Col23a1, Col25a1, Col27a1, Col28a1, Col2a1, Col4a1, Col4a2, Col5a1, Col5a2, Col5a3, Col6a2, Col6a3, Col6a6, Col7a1, Col8a2, Col9a3, Colec10, Colec11, Colec12, Colgalt1,
Colgalt2, Colq, Commd1, Commd10, Commd1b, Commd2, Commd3, Commd4, Commd5, Commd6, Commd7, Commd8, Commd9, Comp, Comt, Comtd1, Cop1, Copa, Copb1, Copb2, Cope, Copg1, Copg2, Coprs, Cops2,
Cops3, Cops4, Cops5, Cops6, Cops7a, Cops7b, Cops8, Cops9, Copz1, Copz2, Coq10b, Coq2, Coq3, Coq4, Coq5, Coq6, Coq8a, Coq8b, Coq9, Corin, Coro1a, Coro1b, Coro1c, Coro2a, Coro2b,
Coro6, Coro7, Cotl1, Cox10, Cox11, Cox14, Cox15, Cox16, Cox17, Cox18, Cox19, Cox20, Cox4i1, Cox5a, Cox5b, Cox5b-ps, Cox6a1, Cox6c, Cox7a1, Cox7a2, Cox7a2l, Cox7c, Cox8a, Coxfa4, Cp,
Cpa2, Cpap, Cpb2, Cpd, Cpe, Cpeb1, Cpeb2, Cpeb3, Cpeb4, Cped1, Cplane1, Cplane2, Cplx2, Cplx4, Cpm, Cpn1, Cpn2, Cpne1, Cpne2, Cpne3, Cpne5, Cpne7, Cpne8, Cpox, Cpped1,
Cpq, Cps1, Cpsf1, Cpsf2, Cpsf3, Cpsf4, Cpsf4l, Cpsf6, Cpsf7, Cpt1a, Cpt1b, Cpt2, Cptp, Cr1l, Cracr2b, Cradd, Cramp1, Crat, Crb3, Crbn, Crcp, Creb1, Creb3, Creb3l1, Creb3l2,
Creb3l3, Creb5, Crebl2, Crebrf, Crebzf, Creg1, Creld1, Creld2, Crem, Crhr1, Crhr2, Crim1, Crip1, Crip2, Cript, Crispld2, Crk, Crkl, Crlf1, Crlf2, Crlf3, Crls1, Crmp1, Crnkl1, Crocc,
Crot, Crp, Crppa, Crtac1, Crtap, Crtc1, Crtc2, Crtc3, Cry1, Cry2, Cryba4, Crybb1, Crybb3, Crybg1, Crybg2, Crygn, Cryl1, Cryz, Cryzl1, Cryzl2, Cs, Csad, Csde1, Cse1l, Csf1,
Csf1r, Csf2ra, Csf2rb, Csf2rb2, Csf3r, Csgalnact1, Csgalnact2, Csk, Csmd1, Csnk1a1, Csnk1d, Csnk1e, Csnk1g1, Csnk1g2, Csnk2a1, Csnk2a2, Csnk2b, Cspg4b, Cspg5, Cspp1, Csrnp1, Csrnp2, Csrnp3, Csrp1, Csrp2,
Csrp3, Cst3, Cstad, Cstb, Cstdc2, Cstf1, Cstf2, Cstf2t, Cstf3, Ctbp1, Ctbp2, Ctbs, Ctc1, Ctcf, Ctdnep1, Ctdp1, Ctdsp1, Ctdsp2, Ctdspl, Ctdspl2, Ctf1, Cth, Ctif, Ctla2a, Ctla2b,
Ctnna1, Ctnna2, Ctnna3, Ctnnal1, Ctnnb1, Ctnnbip1, Ctnnbl1, Ctnnd1, Ctns, Ctps1, Ctps2, Ctr9, Ctrc, Ctsa, Ctsb, Ctsc, Ctsd, Ctse, Ctsf, Ctsh, Ctsl, Ctso, Ctss, Ctsz, Cttn,
Cttnbp2, Cttnbp2nl, Ctu1, Ctu2, Ctxn1, Ctxnd1, Cuedc1, Cuedc2, Cul1, Cul2, Cul3, Cul4a, Cul4b, Cul5, Cul7, Cul9, Cuta, Cutal, Cutc, Cux1, Cux2, Cwc15, Cwc22, Cwc25, Cwc27,
Cwf19l2, Cx3cl1, Cx3cr1, Cxadr, Cxcl1, Cxcl10, Cxcl11, Cxcl12, Cxcl16, Cxcl2, Cxcl3, Cxcl5, Cxcr4, Cxxc1, Cxxc4, Cxxc5, Cyb561, Cyb561a3, Cyb561d1, Cyb561d2, Cyb5a, Cyb5b, Cyb5d1, Cyb5d2, Cyb5r1,
Cyb5r2, Cyb5r3, Cyb5r4, Cyb5rl, Cyba, Cybb, Cybc1, Cybrd1, Cyc1, Cycs, Cyfip1, Cyfip2, Cyhr1, Cyld, Cyp17a1, Cyp1a1, Cyp1a2, Cyp1b1, Cyp20a1, Cyp21a1, Cyp24a1, Cyp26a1, Cyp26b1, Cyp27a1, Cyp2a12,
Cyp2a22, Cyp2a4, Cyp2a5, Cyp2ab1, Cyp2b10, Cyp2b13, Cyp2b9, Cyp2c23, Cyp2c29, Cyp2c37, Cyp2c38, Cyp2c39, Cyp2c40, Cyp2c50, Cyp2c54, Cyp2c55, Cyp2c67, Cyp2c68, Cyp2c69, Cyp2c70, Cyp2d10, Cyp2d22, Cyp2d26, Cyp2d34, Cyp2d40,
Cyp2d9, Cyp2e1, Cyp2f2, Cyp2g1, Cyp2j5, Cyp2j6, Cyp2j9, Cyp2r1, Cyp2u1, Cyp39a1, Cyp3a11, Cyp3a13, Cyp3a25, Cyp3a44, Cyp3a57, Cyp3a59, Cyp46a1, Cyp4a10, Cyp4a12a, Cyp4a12b, Cyp4a14, Cyp4a31, Cyp4a32, Cyp4b1, Cyp4f13,
Cyp4f14, Cyp4f15, Cyp4f16, Cyp4f17, Cyp4f39, Cyp4f40, Cyp4v3, Cyp51, Cyp7a1, Cyp7b1, Cyp8b1, Cypt12, Cyren, Cyria, Cyrib, Cys1, Cysltr1, Cysrt1, Cystm1, Cyth1, Cyth2, Cyth3, Cyth4, Cytip, Czib,
D030025P21Rik, D130043K22Rik, D16Ertd472e, D17H6S53E, D2hgdh, D3Ertd751e, D430041D05Rik, D5Ertd579e, D630039A03Rik, D630045J12Rik, D8Ertd738e, D930020B18Rik, D930048N14Rik, Daam1, Daam2, Dab1, Dab2, Dab2ip, Dact1, Dact2, Dact3, Dad1, Dag1, Dagla, Daglb,
Dalrd3, Dap, Dap3, Dapk1, Dapk2, Dapk3, Dapp1, Dars1, Dars2, Daxx, Dazap1, Dazap2, Dazl, Dbf4, Dbh, Dbi, Dbil5, Dbn1, Dbndd1, Dbndd2, Dbnl, Dbp, Dbr1, Dbt, Dbx1,
Dcaf1, Dcaf10, Dcaf11, Dcaf12, Dcaf12l1, Dcaf13, Dcaf15, Dcaf17, Dcaf4, Dcaf5, Dcaf6, Dcaf7, Dcaf8, Dcakd, Dcbld1, Dcbld2, Dcdc2a, Dchs1, Dck, Dclk1, Dclk2, Dclk3, Dclre1a, Dclre1b, Dclre1c,
Dcn, Dcp1a, Dcp1b, Dcp2, Dcph1, Dcps, Dcst1, Dctd, Dctn1, Dctn2, Dctn3, Dctn4, Dctn5, Dctn6, Dctpp1, Dcun1d1, Dcun1d2, Dcun1d3, Dcun1d4, Dcun1d5, Dcxr, Dda1, Ddah1, Ddah2, Ddb1,
Ddb2, Ddc, Ddhd1, Ddhd2, Ddi2, Ddias, Ddit3, Ddit4, Ddit4l, Ddn, Ddo, Ddost, Ddr1, Ddr2, Ddrgk1, Ddt, Ddx1, Ddx10, Ddx11, Ddx17, Ddx18, Ddx19a, Ddx19b, Ddx20, Ddx21,
Ddx23, Ddx24, Ddx25, Ddx27, Ddx28, Ddx31, Ddx39a, Ddx39b, Ddx3x, Ddx3y, Ddx4, Ddx41, Ddx42, Ddx46, Ddx47, Ddx49, Ddx50, Ddx51, Ddx52, Ddx54, Ddx55, Ddx56, Ddx59, Ddx6, Ddx60,
Deaf1, Decr1, Decr2, Dedd, Dedd2, Def6, Def8, Defb1, Defb14, Defb26, Defb36, Degs1, Dek, Dele1, Dennd10, Dennd11, Dennd1a, Dennd1b, Dennd1c, Dennd2a, Dennd2b, Dennd2c, Dennd2d, Dennd3, Dennd4a,
Dennd4b, Dennd4c, Dennd5a, Dennd5b, Dennd6a, Dennd6b, Denr, Depdc1a, Depdc1b, Depdc5, Depdc7, Depp1, Deptor, Dera, Derl1, Derl2, Derl3, Derpc, Des, Desi1, Desi2, Det1, Dexi, Dffa, Dffb,
Dgat1, Dgat2, Dgcr2, Dgcr6, Dgcr8, Dgka, Dgkd, Dgke, Dgkg, Dgkh, Dgki, Dgkq, Dgkz, Dglucy, Dguok, Dhcr24, Dhcr7, Dhdds, Dhdh, Dhfr, Dhodh, Dhps, Dhrs1, Dhrs11, Dhrs13,
Dhrs3, Dhrs7, Dhrs7b, Dhrs9, Dhtkd1, Dhx15, Dhx16, Dhx29, Dhx30, Dhx32, Dhx33, Dhx34, Dhx35, Dhx36, Dhx37, Dhx38, Dhx40, Dhx58, Dhx8, Dhx9, Diablo, Diaph1, Diaph2, Diaph3, Dicer1,
Dido1, Dimt1, Dio1, Dio3, Dip2a, Dip2b, Dip2c, Dipk1a, Dipk1b, Dipk2a, Diras2, Dis3, Dis3l, Dis3l2, Disc1, Disp1, Disp2, Disp3, Dixdc1, Dkc1, Dkk4, Dlat, Dlc1, Dld, Dlec1,
Dlg1, Dlg3, Dlg5, Dlgap1, Dlgap2, Dlgap3, Dlgap4, Dlgap5, Dlk1, Dlk2, Dll1, Dll3, Dlst, Dlx1, Dlx2, Dlx4, Dlx5, Dlx6, Dmac1, Dmac2, Dmac2l, Dmap1, Dmbx1, Dmgdh, Dmp1,
Dmpk, Dmrt1, Dmrta2, Dmrtb1, Dmtf1, Dmtn, Dmwd, Dmxl1, Dmxl2, Dna2, Dnaaf1, Dnaaf10, Dnaaf11, Dnaaf19, Dnaaf2, Dnaaf3, Dnaaf4, Dnaaf5, Dnaaf6, Dnah14, Dnah6, Dnai1, Dnai2, Dnai3, Dnai4,
Dnai7, Dnaja1, Dnaja2, Dnaja3, Dnaja4, Dnajb1, Dnajb11, Dnajb12, Dnajb13, Dnajb14, Dnajb2, Dnajb4, Dnajb5, Dnajb6, Dnajb9, Dnajc1, Dnajc10, Dnajc11, Dnajc12, Dnajc13, Dnajc14, Dnajc15, Dnajc16, Dnajc17, Dnajc18,
Dnajc19, Dnajc2, Dnajc22, Dnajc24, Dnajc25, Dnajc27, Dnajc28, Dnajc3, Dnajc30, Dnajc4, Dnajc5, Dnajc6, Dnajc7, Dnajc8, Dnajc9, Dnal4, Dnali1, Dnase1l1, Dnase1l3, Dnase2a, Dnase2b, Dnhd1, Dnlz, Dnm1, Dnm1l,
Dnm2, Dnm3, Dnmt1, Dnmt3a, Dnmt3b, Dnmt3l, Dnpep, Dnph1, Dnttip1, Dnttip2, Doc2a, Dock1, Dock10, Dock11, Dock2, Dock3, Dock4, Dock5, Dock6, Dock7, Dock8, Dock9, Dohh, Dok1, Dok2,
Dok3, Dok4, Dok6, Dok7, Dolk, Dolpp1, Donson, Dop1a, Dop1b, Dot1l, Dpagt1, Dpcd, Dpep1, Dpep2, Dpf1, Dpf2, Dpf3, Dph1, Dph2, Dph3, Dph5, Dph6, Dph7, Dpm1, Dpm2,
Dpm3, Dpp10, Dpp3, Dpp4, Dpp7, Dpp8, Dpp9, Dpy19l1, Dpy19l3, Dpy19l4, Dpy30, Dpyd, Dpys, Dpysl2, Dpysl3, Dpysl5, Dr1, Dram1, Dram2, Drap1, Draxin, Drc10, Drc11, Drc2, Drc3,
Drc8, Drd1, Drd5, Drg1, Drg2, Drosha, Dsc2, Dscam, Dscc1, Dse, Dsel, Dsg2, Dsn1, Dsp, Dst, Dstn, Dstyk, Dtd1, Dtd2, Dtl, Dtna, Dtnb, Dtwd1, Dtwd2, Dtx1,
Dtx2, Dtx3, Dtx3l, Dtx4, Dtymk, Duox2, Duoxa1, Duoxa2, Dus1l, Dus2, Dus3l, Dus4l, Dusp1, Dusp10, Dusp11, Dusp12, Dusp13, Dusp14, Dusp15, Dusp16, Dusp19, Dusp2, Dusp21, Dusp22, Dusp23
